Organism: Homo sapiens
Source: MSigDB 2026.2.Hs, Human Phenotype Ontology

Members (11):
MAFA, VHL, CDKN2B, CCND1, TSC2, IFNG, MEN1, TSC1, KCNJ11, GCGR, CDKN1B

Gene list: HP_PANCREATIC_ENDOCRINE_TUMOR
Pancreatic endocrine tumor. A neuroendocrine tumor originating in a hormone-producing cell (islet cell) of the pancreas. [https://orcid.org/0000-0002-0736-9199]
Exact source: HP:0030405
